GO term: establishment of meiotic sister chromatid cohesion
Species: Arabidopsis thaliana
Database: Gene Ontology annotations
Description: The process in which the sister chromatids of a replicated chromosome become joined along the entire length of the chromosome during S phase during a meiotic cell cycle.
Identifier: GO:0034089
Parent terms: is a establishment of sister chromatid cohesion; part of meiotic sister chromatid cohesion
Aspect: biological process
Evidence codes: IMP mutant phenotype

Genes annotated directly (1):
- CTF7 (protein CTF7): acts upstream of or within, IMP PMID:23750584
